GO term: DBIRD complex
Species: Sus scrofa
Database: Gene Ontology annotations
Description: A protein complex that associates with mRNP particles and RNA polymerase II and is proposed to integrate transcript elongation with the regulation of alternative splicing. In humans it is composed of the proteins KIAA1967/DBC1 and ZNF326/ZIRD.
Identifier: GO:0044609
Parent terms: is a intracellular protein-containing complex
Aspect: cellular component
Evidence codes: IBA biological aspect of ancestor; IEA electronic annotation

Genes annotated directly (2):
- CCAR2 (cell cycle and apoptosis regulator 2): part of, IEA
- ZNF326 (zinc finger protein 326): part of, IBA; IEA
